Organism: Caenorhabditis elegans
Source: WormBase phenotype annotations

Genes whose perturbation gives this phenotype (11):
- F29B9.5 (Thioredoxin domain-containing protein): (RNAi) WBPaper00006514
- nhr-25 (Nuclear hormone receptor family member nhr-25): (RNAi) WBPaper00035069
- oac-48 (Acyl_transf_3 domain-containing protein): (allele) WBPaper00005188
- pal-1 (Homeobox protein pal-1): (allele) WBPaper00004312
- pry-1 (Axin-like protein pry-1): (allele) WBPaper00003383
- rax-5: (allele) WBPaper00027335
- sor-1 (Sop-2-related protein 1): (RNAi) WBPaper00027128
- T23G4.128: (allele) WBPaper00005188
- tlp-1 (Zinc finger protein tlp-1): (allele) WBPaper00005188
- uba-2 (SUMO-activating enzyme subunit uba-2): (RNAi) WBPaper00006514
- ubc-9 (SUMO-conjugating enzyme UBC9): (RNAi) WBPaper00006514

Phenotype: ray ectopic
Animals have finger-like sensory sensilla (rays) that are present in places they are normally not found, when compared to the location in control animals.
Identifier: WBPhenotype:0000495
Parent terms: is a male tail sensory ray development variant; is a ectopic organ
